Organism: Homo sapiens
Source: Harmonizome dataset PFOCR Pathway Figure Associations 2024
Set type: pathway
Association: protein-pathway associations extracted from figures in published literature
Measurement: association by literature curation

Genes (15):
NOTCH1, SUFU, SMO, BAD, GIP, BAX, PTEN, CDK2, FAS, GLI1, KIF7, MMP2, EGFR, MTOR, MMP9

Gene set: PMC10975298__F4
Signaling pathways against resistant cancer (Pathway Figure Optical Character Recognition, )
Study: PMC10975298
Link: https://pfocr.wikipathways.org/figures/PMC10975298__F4.html
